Organism: Homo sapiens
Source: Harmonizome dataset HMDB Metabolites of Enzymes
Set type: metabolite
Association: protein-metabolite associations by manual literature curation
Measurement: association by literature curation

Genes (30):
APOC2, CEL, CES1, CPT1A, CPT1B, CPT2, DGAT1, DGAT2, GPAT3, LIPA, LIPC, LIPE, LIPF, LIPG, LPL, MGLL, MOGAT1, MOGAT2, MOGAT3, MTTP, P4HB, PLB1, PLIN4, PNLIP, PNLIPRP1,
PNLIPRP2, PNLIPRP3, PNPLA2, PNPLA3, PNPLA4

Set: TG(16:0/16:1(9Z)/18:1(9Z))[iso6]
Link: http://www.hmdb.ca/metabolites/HMDB05377
